GO term: immune response-regulating cell surface receptor signaling pathway
Species: Danio rerio
Database: Gene Ontology annotations
Description: The series of molecular signals initiated by an extracellular ligand binding to a receptor on the surface of the target cell capable of activating, perpetuating, or inhibiting an immune response.
Identifier: GO:0002768
Synonyms: immune response-regulating cell surface receptor signalling pathway
Parent terms: is a immune response-regulating signaling pathway; is a cell surface receptor signaling pathway
Child terms with annotated genes: immune response-activating cell surface receptor signaling pathway (34); Fc receptor signaling pathway (3)
Aspect: biological process
Evidence codes: IEA electronic annotation

Genes annotated directly (1):
- btla (B and T lymphocyte associated): involved in, IEA

Further genes annotated to more specific terms (37):
- abl1 (ABL proto-oncogene 1, non-receptor tyrosine kinase)
- c5ar1 (complement C5a receptor 1)
- cd79a (CD79a molecule, immunoglobulin-associated alpha)
- cd79b (CD79b molecule, immunoglobulin-associated beta)
- cmklr1l1 (chemokine-like receptor 1 like 1)
- cmklr2 (chemerin chemokine-like receptor 2)
- cmklrl2 (chemokine-like receptor 1 like 2)
- ecsit (ECSIT signaling integrator)
- fer (fer tyrosine kinase)
- fpr1 (formyl peptide receptor 1)
- fyna (FYN proto-oncogene, Src family tyrosine kinase a)
- fynb (FYN proto-oncogene, Src family tyrosine kinase b)
- kita (KIT proto-oncogene, receptor tyrosine kinase a)
- kitb (KIT proto-oncogene, receptor tyrosine kinase b)
- klhl6 (kelch like family member 6)
- myd88 (MYD88 innate immune signal transduction adaptor)
- nfam1 (NFAT activating protein with ITAM motif 1)
- prkcbb (protein kinase C, beta b)
- sh2b2 (SH2B adaptor protein 2)
- si:ch211-171h4.6 (si:ch211-171h4.6)
- si:ch73-160i9.1 (si:ch73-160i9.1)
- si:ch73-160i9.3 (si:ch73-160i9.3)
- si:dkey-117a8.1 (si:dkey-117a8.1)
- si:dkey-1h24.6 (si:dkey-1h24.6)
- si:dkey-211g8.1 (si:dkey-211g8.1)
- si:dkey-224b4.5 (si:dkey-224b4.5)
- si:dkey-42l23.4 (si:dkey-42l23.4)
- si:dkey-42l23.5 (si:dkey-42l23.5)
- si:dkey-42l23.7 (si:dkey-42l23.7)
- si:dkey-70p6.1 (si:dkey-70p6.1)
- siva1 (SIVA1, apoptosis-inducing factor)
- slc39a6 (solute carrier family 39 member 6)
- syk (spleen tyrosine kinase)
- tirap (toll-interleukin 1 receptor (TIR) domain containing adaptor protein)
- tlr4al (toll-like receptor 4a, like)
- tlr4ba (toll-like receptor 4b, duplicate a)
- tlr4bb (toll-like receptor 4b, duplicate b)
